Organism: Homo sapiens
Source: HGNC gene groups

Members (7):
FBXO11, UBR1, UBR2, UBR3, UBR4, UBR5, UBR7

Gene group: Ubiquitin protein ligase E3 component n-recognins (UBR)
References: PMID:23431188.
Identifier: HGNC group 785
